Organism: Homo sapiens
Source: Enrichr library Orphanet Augmented 2021
Set type: genes associated with a disease
Resource: http://www.orphadata.org/

Genes (101):
ADD2, ALKAL1, ART5, AVP, BARHL2, BEND4, BEX1, BTBD17, C1QTNF4, CACNG5, CALCB, CAMKV, CBLN1, CCDC92B, CCKBR, CDX4, CENPVL1, CENPVL3, CER1, CHST8, CLPSL2, CNMD, COL2A1, CRYGB, CRYGD,
CRYGEP, CRYGFP, DIPK1B, DNMT3B, DPPA2, DPPA5, DPYSL5, ECEL1, EPHA8, FAM120A2P, FGF4, FOXB1, FOXI3, GDF3, GET1P1, GPR27, GPR50, GRID2, GRIK5, GUCA1A, HAND1, HDAC2, HES3, HMX1, IGDCC3,
INSM1, IRS4, KCNQ2, LIN28B, MYCN, MYO3A, NAP1L3, NASP, NEFM, NHLH2, NKAIN1, NPTX2, NUDT10, NUDT11, OTX2, PCYT1B, PHF21B, PLPPR3, PNMT, PROKR1, PSKH2, RND2, RPRM, RPRML, SALL3,
SH3GL3, SHISAL2B, SLC10A4, SLC35D3, SLC35F1, SLC7A3, SOX3, SPINK2, SPSB4, SRSF12, SULT4A1, SV2A, SYT6, TAFA4, TCEAL5, TERF1, TMSB15A, TRIM71, UCMA, UGT3A2, UTF1, VN1R51P, ZCCHC12, ZDHHC22, ZIC3,
ZSCAN10

Set: Coralliform cataract ORPHA:98990
